# CCDC82

Organism: Homo sapiens
Source: Enrichr library BioPlex 2017
Set type: proteins that physically interact with the named protein or belong to its complex
Resource: http://bioplex.hms.harvard.edu/

Genes (10):
TOMM34, PKP1, ALB, IGKC, LY6G6C, TF, PKP3, TRIM29, CALML3, SERPINB5
